voltage-gated sodium channel complex (GO:0001518)
Rattus norvegicus, miEAA, GO Annotations indirect mature

microRNAs (4):
rno-miR-214-3p, rno-miR-494-3p, rno-miR-7a-5p, rno-miR-223-3p
